Set: Norovirus Hu/GII.4/HS191/2004/USA VP1
Species: Homo sapiens
Database: Enrichr library Virus-Host PPI P-HIPSTer 2020
Set type: human proteins that interact, or are predicted to interact, with a virus or viral protein
Resource: http://phipster.org/

Genes (37):
- TERF2 (telomeric repeat binding factor 2)
- AP2A1 (adaptor related protein complex 2 subunit alpha 1)
- YWHAQ (tyrosine 3-monooxygenase/tryptophan 5-monooxygenase activation protein theta)
- FN1 (fibronectin 1)
- CD8A (CD8 subunit alpha)
- MSN (moesin)
- BRCA1 (BRCA1 DNA repair associated)
- EP300 (EP300 lysine acetyltransferase)
- STAT1 (signal transducer and activator of transcription 1)
- IGSF8 (immunoglobulin superfamily member 8)
- STAT3 (signal transducer and activator of transcription 3)
- LILRB2 (leukocyte immunoglobulin like receptor B2)
- UBD (ubiquitin like modifier D)
- YWHAH (tyrosine 3-monooxygenase/tryptophan 5-monooxygenase activation protein eta)
- APP (amyloid beta precursor protein)
- SRC (SRC proto-oncogene, non-receptor tyrosine kinase)
- GRB2 (growth factor receptor bound protein 2)
- SFN (stratifin)
- YWHAZ (tyrosine 3-monooxygenase/tryptophan 5-monooxygenase activation protein zeta)
- NPM1 (nucleophosmin 1)
- ITGA4 (integrin subunit alpha 4)
- ARHGEF4 (Rho guanine nucleotide exchange factor 4)
- GAPDH (glyceraldehyde-3-phosphate dehydrogenase)
- VCAM1 (vascular cell adhesion molecule 1)
- BAG3 (BAG cochaperone 3)
- EZR (ezrin)
- YWHAG (tyrosine 3-monooxygenase/tryptophan 5-monooxygenase activation protein gamma)
- YWHAE (tyrosine 3-monooxygenase/tryptophan 5-monooxygenase activation protein epsilon)
- UBC (ubiquitin C)
- SQSTM1 (sequestosome 1)
- HSPA5 (heat shock protein family A (Hsp70) member 5)
- CSNK2A1 (casein kinase 2 alpha 1)
- KIR3DS1 (killer cell immunoglobulin like receptor, three Ig domains and short cytoplasmic tail 1)
- ATM (ATM serine/threonine kinase)
- TERF1 (telomeric repeat binding factor 1)
- LILRB1 (leukocyte immunoglobulin like receptor B1)
- YWHAB (tyrosine 3-monooxygenase/tryptophan 5-monooxygenase activation protein beta)
